Organism: Homo sapiens
Source: DISEASES (Jensen lab), knowledge channel; confidence from 1 to 5

Genes annotated directly: confidence 5, MedlinePlus (9):
ORAI1, IL1RN, CLDN14, SPP1, CASR, KL, SLC26A1, FGF23, CYP27B1

Term: ICD10:N20
